peroxisome
Dictyostelium discoideum, Gene Ontology annotations

A small organelle enclosed by a single membrane, and found in most eukaryotic cells. Contains peroxidases and other enzymes involved in a variety of metabolic processes including free radical detoxification, lipid catabolism and biosynthesis, and hydrogen peroxide metabolism.

Identifier: GO:0005777
Parent terms: is a microbody
Child terms with annotated genes: peroxisomal membrane (32); peroxisomal matrix (8)
Aspect: cellular component
Evidence codes: IBA biological aspect of ancestor; IDA direct assay; IEA electronic annotation; ISS sequence or structural similarity

Genes annotated directly (13):
- agps (alkyl-dihydroxyacetonephosphate synthase): located in, ISS; IEA
- catA (hypothetical protein): is active in, IBA | located in, IDA PMID:11004503
- cshA (citrate synthase): located in, IDA PMID:15225305; IEA
- DDB_G0271544 (acetoacetyl-CoA thiolase): located in, IDA PMID:25911059
- DDB_G0274585 (hypothetical protein): is active in, IBA | located in, ISS
- DDB_G0289081 (hypothetical protein): part of, IDA PMID:32675052
- DDB_G0289993 (acyl-CoA oxidase): is active in, IBA | located in, IEA; ISS
- DDB_G0292402 (hypothetical protein): is active in, IBA | located in, ISS; IEA
- fps (FDP synthase): located in, IDA PMID:22849378
- mfeA (hypothetical protein): is active in, IBA | located in, IDA PMID:12796309; IEA
- pex1 (peroxin 1): located in, IEA; ISS
- pex3 (peroxin 3): located in, ISS; IEA
- pex4 (peroxin 4): is active in, IBA | located in, ISS

Genes annotated directly: is active in, IBA | located in, IEA (12):
- DDB_G0288735 (hypothetical protein)
- DDB_G0286669 (acyl-CoA oxidase)
- mfeB (hypothetical protein)
- DDB_G0276065 (acyl-CoA oxidase)
- DDB_G0277477 (acyl-CoA oxidase)
- DDB_G0271340 (acyl-CoA oxidase)
- uox (urate oxidase)
- DDB_G0272696 (hypothetical protein)
- acoA (acyl-CoA oxidase)
- DDB_G0279049 (hypothetical protein)
- DDB_G0276245 (acyl-CoA oxidase)
- DDB_G0270990 (hypothetical protein)

Genes annotated directly: is active in, IBA (12):
agxt, DDB_G0272048, DDB_G0274339, DDB_G0280813, DDB_G0282341, DDB_G0285539, DDB_G0289147, DDB_G0290557, DDB_G0291366, DDB_G0292666, pikE, prdx5

Genes annotated directly: located in, ISS (7):
abcD1, pex7, mcfQ, ech1, pex6, pex16, pex5

Genes annotated directly: located in, IEA (5):
DDB_G0292116, pex13, pex14, pex19, xdh

Further genes annotated to more specific terms (25):
- abcD2 (ABC transporter D family protein)
- abcD3 (ABC transporter D family protein)
- DDB_G0268564 (transmembrane protein)
- DDB_G0273381 (hypothetical protein)
- DDB_G0273643 (hypothetical protein)
- DDB_G0274201 (short-chain dehydrogenase/reductase family protein)
- DDB_G0276913 (hypothetical protein)
- DDB_G0280367 (hypothetical protein)
- DDB_G0282765 (short-chain dehydrogenase/reductase family protein)
- DDB_G0289057 (hypothetical protein)
- DDB_G0289061 (short-chain dehydrogenase/reductase family protein)
- DDB_G0290089 (hypothetical protein)
- DDB_G0290223 (pmp22 family protein)
- DDB_G0290631 (pmp22 family protein)
- ddo-1 (D-amino-acid:oxygen oxidoreductase)
- ddo-2 (D-amino-acid:oxygen oxidoreductase)
- fcsB (fatty acyl-CoA synthetase)
- hmgA (hmg CoA reductase A)
- hmgB (hmg CoA reductase B)
- masA (malate synthase)
- masB (malate synthase)
- pex10 (RING zinc finger-containing protein)
- pex11 (peroxin 11)
- pex12 (RING zinc finger-containing protein)
- pex2 (RING zinc finger-containing protein)
